KCTD8 (Homo sapiens): relations recorded in curated interaction databases

KCTD8 interacts with CEP162 (IntAct/BioGRID) [PMID 28514442, 33961781]; EGFR (IntAct) [PMID 31980649]; HNRNPK (IntAct/BioGRID) [PMID 32296183]; HSP90AA1 (BioGRID) [PMID 22939624]; HSP90AB1 (IntAct) [PMID 22939624]; SFN (IntAct) [PMID 36931259]; YWHAE (IntAct) [PMID 36931259].
KCTD8 is in a complex with GNB1 (CORUM) [PMID 24836506]; GNG2 (CORUM) [PMID 24836506].